# GO0005778 peroxisomal membrane

Organism: Mus musculus
Source: miEAA, miRWalk GO mature

microRNAs (20):
- mmu-miR-24-3p
- mmu-miR-30e-5p
- mmu-miR-541-5p
- mmu-miR-181a-5p
- mmu-miR-362-5p
- mmu-let-7b-5p
- mmu-miR-103-3p
- mmu-miR-340-5p
- mmu-miR-17-5p
- mmu-miR-136-5p
- mmu-miR-301b-3p
- mmu-miR-297a-5p
- mmu-miR-324-3p
- mmu-miR-9-5p
- mmu-miR-15a-5p
- mmu-miR-19b-3p
- mmu-miR-107-3p
- mmu-miR-758-3p
- mmu-miR-34b-5p
- mmu-miR-425-5p
